Organism: Mus musculus
Source: miEAA, NPInter mature

microRNAs (6):
- mmu-miR-151-3p
- mmu-miR-185-5p
- mmu-miR-3473a
- mmu-miR-7a-5p
- mmu-miR-7b-5p
- mmu-miR-882

microRNA set: RP24-267K12.1
